Set: Norovirus Hu/Norwalk/10116/2009/VNM protein p48 (gene: POL)
Species: Homo sapiens
Database: Enrichr library Virus-Host PPI P-HIPSTer 2020
Set type: human proteins that interact, or are predicted to interact, with a virus or viral protein
Resource: http://phipster.org/

Genes (47):
- ARHGEF11 (Rho guanine nucleotide exchange factor 11)
- ARHGEF4 (Rho guanine nucleotide exchange factor 4)
- ARRB2 (arrestin beta 2)
- ASAP2 (ArfGAP with SH3 domain, ankyrin repeat and PH domain 2)
- BAG3 (BAG cochaperone 3)
- BRCA1 (BRCA1 DNA repair associated)
- CD2AP (CD2 associated protein)
- CD8A (CD8 subunit alpha)
- CDK2 (cyclin dependent kinase 2)
- CTNNB1 (catenin beta 1)
- DAAM1 (dishevelled associated activator of morphogenesis 1)
- DIAPH1 (diaphanous related formin 1)
- EGFR (epidermal growth factor receptor)
- ENAH (ENAH actin regulator)
- EP300 (EP300 lysine acetyltransferase)
- ESR1 (estrogen receptor 1)
- EVL (Enah/Vasp-like)
- EZR (ezrin)
- FASLG (Fas ligand)
- FBXO11 (F-box protein 11)
- FMNL1 (formin like 1)
- FN1 (fibronectin 1)
- GRB2 (growth factor receptor bound protein 2)
- GSK3B (glycogen synthase kinase 3 beta)
- HSP90AA1 (heat shock protein 90 alpha family class A member 1)
- HSP90AB1 (heat shock protein 90 alpha family class B member 1)
- HSPA5 (heat shock protein family A (Hsp70) member 5)
- ITGA4 (integrin subunit alpha 4)
- LILRB1 (leukocyte immunoglobulin like receptor B1)
- MEX3C (mex-3 RNA binding family member C)
- MSN (moesin)
- NPM1 (nucleophosmin 1)
- PDE4D (phosphodiesterase 4D)
- PFAS (phosphoribosylformylglycinamidine synthase)
- RAPH1 (Ras association (RalGDS/AF-6) and pleckstrin homology domains 1)
- SNRPE (small nuclear ribonucleoprotein polypeptide E)
- SRC (SRC proto-oncogene, non-receptor tyrosine kinase)
- SRPK2 (SRSF protein kinase 2)
- STAT1 (signal transducer and activator of transcription 1)
- STAT3 (signal transducer and activator of transcription 3)
- SUMO2 (small ubiquitin like modifier 2)
- TARS1 (threonyl-tRNA synthetase 1)
- TP53 (tumor protein p53)
- TRIB3 (tribbles pseudokinase 3)
- VARS1 (valyl-tRNA synthetase 1)
- VCAM1 (vascular cell adhesion molecule 1)
- WASF1 (WASP family member 1)
